MBLAC1 (Homo sapiens): relations recorded in curated interaction databases

MBLAC1 interacts with AGR2 (BioGRID) [PMID 32296183]; C10orf55 (BioGRID) [PMID 32296183]; CLP1 (IntAct/BioGRID) [PMID 28514442]; DDX39A (BioGRID) [PMID 32393512]; FNDC8 (BioGRID) [PMID 32296183]; H1-7 (IntAct/BioGRID) [PMID 28514442, 33961781]; INCA1 (BioGRID) [PMID 32296183]; MYOZ2 (BioGRID) [PMID 32296183]; NDUFAB1 (BioGRID) [PMID 32296183]; POGZ (BioGRID) [PMID 32296183]; PRNP (IntAct/BioGRID) [PMID 29791485]; RHOH (BioGRID) [PMID 32296183]; STXBP5L (BioGRID) [PMID 25002582]; TRAF2 (BioGRID) [PMID 32296183]; TRIP13 (BioGRID) [PMID 32296183]; VAC14 (BioGRID) [PMID 32296183].